Gene list: placenta
Species: Homo sapiens
Database: Enrichr library Enrichr Users Contributed Lists 2020
Set type: gene lists contributed by users
Resource: https://maayanlab.cloud/Enrichr

Genes (43):
ANKRD37 BCL6 CD33 CEBPA CKLF CORO2A CYBA DLX5 EFNB1 ERRFI1 GFOD2 GPT2 GSTA1 GSTA2 GSTA3 GSTA5 HERPUD1 HK2 INSIG1 IRF2BP2 ITGB2 KIF2A KRT19 LCP1 LEP
LIMCH1 LYN MGAT3 NCOR2 NDRG1 NRIP1 PLIN2 PPP1R12C RAC2 RDH13 SASH1 SH3PXD2A SIGLEC6 SLC20A1 SYDE1 TYROBP WDR91 ZNF703
